Diabetes Mellitus, Type 1
Homo sapiens, Harmonizome dataset HuGE Navigator Gene-Phenotype Associations

Set type: phenotype
Association: gene-phenotype associations by automated GWAS curation
Measurement: genetic association by text-mining

Genes (637):
AARD, ABCC8, ABLIM1, ABO, ACE, ACE2, ACP1, ACTN4, ADA, ADAD1, ADAM1A, ADAM33, ADAMTS9, ADD1, ADD2, ADIPOQ, ADORA2A, ADRB2, ADRB3, AFF3, AFG1L, AGER, AGPAT1, AGT, AGTR1,
AGTR2, AHSG, AIF1, AIRE, AKR1B1, AKR1B10, ALCAM, ALDH2, AMD1, ANXA11, APEX1, APOA4, APOA5, APOB, APOC1, APOC3, APOE, APOM, AR, ARMC2, ARMS2, ASCC3, ATF6, ATG5, ATP1A1,
ATXN2, B4GALNT1, BACH2, BANK1, BDKRB1, BDKRB2, BEND3, BID, BLTP1, BMP2, BMP4, BMP7, BNC2, BSN, BTC, BTLA, BTN3A2, BTNL2, C1QTNF6, C2, C4A, C4B, C5, C6orf47, CACNA1D,
CALD1, CAPSL, CARS1, CASQ1, CAT, CBLB, CCL2, CCL21, CCN2, CCNY, CCR3, CCR5, CD14, CD226, CD274, CD28, CD2AP, CD38, CD4, CD40, CD44, CD48, CD58, CD69, CDH13,
CDK11A, CDK2, CDK6, CDKAL1, CDKN2A, CDKN2B, CENPW, CEP135, CEP85L, CETP, CFB, CFH, CFTR, CHN2, CIITA, CLEC16A, CLEC1B, CLIC1, CNDP1, CNDP2, COBL, COL11A2, CPVL, CRYAB, CRYBG1,
CTLA4, CTRB2, CTSH, CTSV, CUBN, CUX2, CXCL10, CXCL12, CXCL9, CYBA, CYBB, CYP11B2, CYP24A1, CYP27B1, CYP2J2, CYP2R1, DAXX, DBP, DCBLD1, DCN, DDAH1, DDAH2, DDO, DDOST, DDX39B,
DEFB1, DHCR7, DLK1, DRD3, DSE, EFR3B, EGFL8, EIF4H, ELMO1, ENPP1, EPO, ERAP1, ERBB3, ERBB4, ERVK-7, ESR1, F12, F2, F5, FABP2, FAM135A, FAM167A, FAM184A, FAS, FASLG,
FBXO38, FCGR2A, FCGR3A, FCRL3, FGB, FGF2, FIG4, FLG, FMN2, FN3K, FOXO3, FOXP3, FRK, FRMD3, FTO, FUT2, FYN, G6PC1, G6PC2, G6PD, GAD1, GAD2, GC, GCK, GCLC,
GHR, GIMAP5, GJA1, GJA4, GLIS3, GLO1, GLRA3, GNB3, GPR6, GPX1, GPX3, GPX4, GRIK2, GSC, GSDMB, GSTM1, GSTT1, GTF3C6, HACE1, HAVCR2, HBB, HDAC2, HERC2, HES1, HFE,
HHEX, HIF1A, HJV, HLA-A, HLA-B, HLA-C, HLA-DOA, HLA-DPA1, HLA-DPB1, HLA-DQA1, HLA-DQA2, HLA-DQB1, HLA-DRA, HLA-DRB1, HLA-DRB3, HLA-DRB4, HLA-DRB5, HLA-G, HMGA2, HMGCS2, HNF1A, HNF1B, HNF4A, HP, HSD11B2,
HSF2, HSPA1A, HSPA1B, HSPA1L, IBD5, ICAM1, ICOS, ICOSLG, IDDM3, IDDM4, IDDM8, IDE, IFIH1, IFNB1, IFNG, IFNW1, IGF1, IGF2, IGF2BP2, IKZF1, IKZF4, IL10, IL12A, IL12B, IL12RB1,
IL12RB2, IL13, IL15, IL17RA, IL17RB, IL17RE, IL18, IL18RAP, IL19, IL1A, IL1B, IL1R1, IL1RAP, IL1RN, IL2, IL20, IL21, IL21R, IL23A, IL23R, IL26, IL27, IL2RA, IL2RB, IL4,
IL4R, IL6, IL6R, IL7R, INAVA, INPPL1, INS, IRF5, IRF8, IRS1, IRS2, ITGA2, ITGA4, ITGAM, ITGB3, ITPR3, JAG1, JAZF1, KCNJ11, KCNQ1, KIF5A, KIR2DL1, KIR2DL2, KIR2DL3, KIR2DL4,
KIR2DL5A, KIR2DL5B, KIR2DP1, KIR2DS1, KIR2DS2, KIR2DS3, KIR2DS4, KIR2DS5, KIR3DL1, KIR3DL2, KIR3DL3, KIR3DS1, KIRREL1, KLF11, KLHDC1, KLRA1P, KNG1, KPNA5, LAG3, LAMA4, LEP, LEPR, LGALS3, LIPC, LMO7,
LPAR3, LPL, LPP, LRRC7, LTA, LY6G5B, M1AP, MAN1A1, MAPK14, MARCKS, MBL2, MCF2L2, MCM9, MCTP2, MGAT1, MIA3, MICA, MICAL1, MICB, MIF, MIOX, MMP1, MMP10, MMP11, MMP12,
MMP13, MMP14, MMP15, MMP16, MMP17, MMP19, MMP2, MMP20, MMP24, MMP25, MMP26, MMP27, MMP28, MMP3, MMP7, MMP8, MMP9, MOG, MOK, MPIG6B, MS4A2, MSH5, MT-TL1, MTHFD1L, MTHFR,
MTNR1B, MTPAP, MTRES1, MTRR, MYO16, MYO9B, NAA25, NADSYN1, NAT2, NCR3, NDST3, NELFE, NEUROD1, NEUROD2, NEUROG3, NFKB1, NFKBIA, NFKBIL1, NHERF1, NLRP1, NLRP3, NOD2, NOS1, NOS2, NOS3,
NOTCH2, NOTCH3, NOTCH4, NPHS1, NPHS2, NPPA, NPPB, NPY, NPY2R, NR2E1, NR2F2, NRP1, NT5DC1, NUDT1, NUS1, OAS1, OAS2, OAS3, OLIG3, OS9, OSTM1, PADI4, PARP1, PAX4, PCIF1,
PCSK1, PDCD1, PDCD1LG2, PDCD2, PDSS2, PDX1, PGM1, PHOX2B, PHTF1, PKD2, PKIB, PLAU, PNPLA3, POFUT2, POLG, POMC, PON1, PON2, POPDC3, PPARG, PPIL6, PPT2, PREP, PRF1, PRKCB,
PRKCQ, PRKCSH, PRRC2A, PRRT1, PRSS16, PSD3, PSMB1, PSMB8, PSRC1, PTGER4, PTGS2, PTH, PTPN2, PTPN22, PTPRC, PTPRN, PVT1, PYGL, QRSL1, RAB5B, RAF1, RASGRP1, RBM17, REG1A, REG1B,
REV3L, RFX6, RGMA, RGS1, RING1, RNF5, RNLS, RNPEPL1, ROS1, RPF2, RPGRIP1L, RSBN1, RUNX1, RXRB, SCML4, SCN5A, SEL1L, SELENOS, SELL, SERPINE1, SESN1, SETD7, SEZ6L, SH2B3, SH2D4A,
SIAE, SIRPG, SKAP2, SLC11A1, SLC16A10, SLC22A1, SLC22A16, SLC22A2, SLC22A3, SLC22A4, SLC22A5, SLC29A3, SLC2A1, SLC2A10, SLC2A2, SLC30A8, SLC6A4, SLC7A13, SMAD1, SMAD3, SMAD4, SMAD5, SMOC2, SMPDL3A, SNX3,
SOCS1, SOCS3, SOCS5, SOD1, SOD2, SOD3, SORCS1, SOX2, SP3, SPINK5, SPP1, SREBF1, STAT1, STAT3, STAT4, SUMO4, SUOX, SUV39H1, SUV39H2, TADA1, TAF5L, TAGAP, TAP1, TAP2, TAPBP,
TBP, TBX21, TCF7, TCF7L2, TDRD9, TG, TGFB1, TGFBR1, TGFBR2, TH, THADA, TLR2, TLR3, TLR4, TMPO, TNF, TNFAIP3, TNFRSF11B, TNFRSF14, TNFRSF1A, TNFRSF1B, TNFRSF25, TNFRSF8, TNFSF15, TNFSF8,
TNXB, TP53, TPO, TRAF1, TRAF3IP2, TRDN, TRPC1, TRPV1, TSBP1, TSPAN8, TWNK, TXN, TYK2, UBASH3A, UBD, UCP1, UCP2, UCP3, UMOD, UNC13B, UTS2, VDR, VEGFA, VTCN1, VWA7,
WASF1, WDR72, WFS1, XYLT1, XYLT2, ZAP70, ZDHHC1, ZFAND6, ZFAT, ZGPAT, ZMIZ1, ZNF300
